Organism: Candida tropicalis MYA-3404
Source: Gene Ontology annotations
Aspect: cellular component
Evidence codes: IEA electronic annotation

Genes annotated directly (1):
- RAD50 (MRX complex DNA-binding subunit): part of, IEA

GO term: Mre11 complex
Trimeric protein complex that possesses endonuclease activity; involved in meiotic recombination, DNA repair and checkpoint signaling. In Saccharomyces cerevisiae, the complex comprises Mre11p, Rad50p, and Xrs2p; complexes identified in other species generally contain proteins orthologous to the Saccharomyces cerevisiae proteins.
Identifier: GO:0030870
Synonyms: MRN complex; MRX complex; Rad50 complex; RAD50-MRE11-NBN complex; Rad50-Rad32-Nbs1 complex; RMX complex
Parent terms: is a nuclear protein-containing complex
